# sodium:potassium-exchanging ATPase complex

Organism: Xenopus tropicalis
Source: Gene Ontology annotations
Aspect: cellular component
Evidence codes: IBA biological aspect of ancestor; IEA electronic annotation

Sodium:potassium-exchanging ATPases are tetrameric proteins, consisting of two large alpha subunits and two smaller beta subunits. The alpha subunits bear the active site and penetrate the membrane, while the beta subunits carry oligosaccharide groups and face the cell exterior.

Genes annotated directly (3):
- atp1a1 (ATPase Na+/K+ transporting subunit alpha 1): part of, IBA
- atp1a2 (ATPase, Na+/K+ transporting, alpha 2 polypeptide): part of, IBA
- atp1b4 (ATPase, Na+/K+ transporting, beta 4 polypeptide): part of, IEA

Genes annotated directly: part of, IEA; IBA (4):
- atp1b2 (ATPase, Na+/K+ transporting, beta 2 polypeptide)
- atp1b3 (ATPase Na+/K+ transporting subunit beta 3)
- atp4b (ATPase H+/K+ transporting subunit beta)
- atp1b1 (ATPase Na+/K+ transporting subunit beta 1)

Identifier: GO:0005890
Synonyms: sodium/potassium-exchanging ATPase complex
Parent terms: is a cation-transporting ATPase complex; is a plasma membrane protein complex
